# cellular response to vitamin D (GO:0071305)

Organism: Homo sapiens
Source: miEAA, GO Annotations mature

microRNAs (1):
hsa-miR-125b-5p
